microRNA set: Cystitis Interstitial
Species: Homo sapiens
Database: miEAA, MNDR precursor

microRNAs (12):
- hsa-mir-124-3
- hsa-mir-203a
- hsa-mir-509-1
- hsa-mir-451a
- hsa-mir-663a
- hsa-mir-371a
- hsa-mir-151a
- hsa-mir-486-1
- hsa-mir-1972-1
- hsa-mir-124-2
- hsa-mir-1184-1
- hsa-mir-664a
